Organism: Homo sapiens
Source: Enrichr library Azimuth 2023
Set type: marker genes of a cell type
Resource: https://azimuth.hubmapconsortium.org/

Genes (9):
- CALD1 (caldesmon 1)
- COL4A1 (collagen type IV alpha 1 chain)
- COL4A2 (collagen type IV alpha 2 chain)
- KCNK3 (potassium two pore domain channel subfamily K member 3)
- LAMC3 (laminin subunit gamma 3)
- NID1 (nidogen 1)
- PDGFRB (platelet derived growth factor receptor beta)
- PTN (pleiotrophin)
- TACC1 (transforming acidic coiled-coil containing protein 1)

Gene set: Lung v1-L2-Pericyte
